# myelination

Organism: Xenopus tropicalis
Source: Gene Ontology annotations
Aspect: biological process
Evidence codes: IBA biological aspect of ancestor; IEA electronic annotation

The process in which myelin sheaths are formed and maintained around neurons. Oligodendrocytes in the brain and spinal cord and Schwann cells in the peripheral nervous system wrap axons with compact layers of their plasma membrane. Adjacent myelin segments are separated by a non-myelinated stretch of axon called a node of Ranvier.

Genes annotated directly (2):
- olig2 (oligodendrocyte lineage transcription factor 2): acts upstream of or within, IEA
- adgrg6 (adhesion G protein-coupled receptor G6): acts upstream of or within, IEA

Genes annotated directly: involved in, IBA (11):
- bcas1 (breast carcinoma amplified sequence 1)
- cmtm8 (CKLF-like MARVEL transmembrane domain containing 8)
- cntnap1 (contactin associated protein 1)
- gal3st1 (galactose-3-O-sulfotransferase 1)
- LOC100135389
- LOC100494563 (myelin and lymphocyte protein)
- mal (mal, T cell differentiation protein)
- mal.3 (mal, T cell differentiation protein gene 3)
- mal2 (mal, T cell differentiation protein 2)
- mpz (myelin protein zero)
- pllp (plasmolipin)

Further genes annotated to more specific terms (8):
degs1, tenm4, ahnak2, sox10, myrf, plp1, prx, gpm6b

Identifier: GO:0042552
Parent terms: is a axon ensheathment
Child terms with annotated genes: central nervous system myelination (5); myelination in peripheral nervous system (2); myelin assembly (1); myelin maintenance (4)
